Organism: Mus musculus
Source: Alliance of Genome Resources disease annotations
Evidence codes: IEA electronic annotation

Associated genes (11):
- Acta1 (actin alpha 1, skeletal muscle): implicated via orthology, IEA based on Act88F (Dme)
- Actb (actin, beta): implicated via orthology, IEA based on Act57B (Dme)
- Actc1 (actin, alpha, cardiac muscle 1): implicated via orthology, IEA based on ACTC1 (Hsa)
- Acte1 (actin, epsilon 1): implicated via orthology, IEA based on Act88F (Dme)
- Actg1 (actin, gamma, cytoplasmic 1): implicated via orthology, IEA based on Act57B (Dme)
- Actl7a (actin-like 7a): implicated via orthology, IEA based on Act88F (Dme)
- Actl7b (actin-like 7b): implicated via orthology, IEA based on Act88F (Dme)
- Actl9 (actin-like 9): implicated via orthology, IEA based on Act88F (Dme)
- Actrt1 (actin-related protein T1): implicated via orthology, IEA based on Act88F (Dme)
- Actrt2 (actin-related protein T2): implicated via orthology, IEA based on Act88F (Dme)
- Actrt3 (actin related protein T3): implicated via orthology, IEA based on Act88F (Dme)

Disease: hypertrophic cardiomyopathy 11
A familial hypertrophic cardiomyopathy that has material basis in heterozygous mutation in the ACTC1 gene on chromosome 15q14.
Identifier: DOID:0110317
Synonyms: cardiomyopathy familial hypertrophic 11; CMH11
Parent terms: is a familial hypertrophic cardiomyopathy
